Organism: Candida tropicalis MYA-3404
Source: Gene Ontology annotations
Aspect: molecular function
Evidence codes: IEA electronic annotation

Genes annotated directly (3):
- BGL2 (glucan 1,3-beta-glucosidase): enables, IEA
- PHR1 (Phr1p): enables, IEA
- PHR2 (1,3-beta-glucanosyltransferase): enables, IEA

GO term: glucanosyltransferase activity
Catalysis of the splitting and linkage of glucan molecules, resulting in glucan chain elongation.
Identifier: GO:0042123
Parent terms: is a transferase activity
Child terms with annotated genes: 1,3-beta-glucanosyltransferase activity (2)
